adult antennal lobe projection neuron DM1 lPN
Drosophila melanogaster, FlyBase phenotype annotations (phenotypic class, or the anatomical structure affected)

Adult uniglomerular antennal lobe projection neuron from the lateral neuroblast (ALl1) dorsal hemilineage with dendrites that mainly innervate antennal lobe glomerulus DM1 (Bates et al., 2020). The axons of these neurons innervate a small area at the dorsoposterior edge of the lateral horn. There is around one of these per hemisphere, it fasciculates with the medial antennal lobe tract and it is cholinergic (Bates et al., 2020). Its boutons in the mushroom body calyx are widely distributed, mostly within the ventral half (Li et al., 2020). It is the only uniglomerular projection neuron to receive input in DM1 (Li et al., 2020).

Identifier: FBbt:00067369
Synonyms: DM1 lPN; DM1_lPN; iACT (DM1); mALT (DM1)
Parent terms: is a adult uniglomerular antennal lobe projection neuron lPN; is a adult olfactory projection neuron; is a antennal lobe projection neuron to mushroom body; is a adult antennal lobe projection neuron to lateral horn; is a adult cholinergic neuron; is a medial antennal lobe tract projection neuron

Genes whose perturbation gives this phenotype (4):
- ct (cut): ct<C145> (somatic clone) PMID:17276922; ct<db3> PMID:17276922
- caps (capricious): caps<C28fs> PMID:19915565
- chinmo (Chronologically inappropriate morphogenesis): chinmo<1> (somatic clone) PMID:23185131
- tup (tailup): tup<1> PMID:17276922; tup<isl-1> (somatic clone) PMID:17276922
